Set: deep white layer of SC
Species: Mus musculus (genes given as human orthologs)
Database: Harmonizome dataset Allen Brain Atlas Adult Mouse Brain Tissue Gene Expression Profiles
Set type: tissue
Association: gene-tissue associations by differential expression of gene across tissues
Measurement: gene expression by in situ hybridization

High expression (213):
CDKL1 EDEM3 VN1R4 SRPK3 CYSLTR2 C8orf76 WDR73 MTHFS CDCA5 NR2E1 SPMIP5 NEUROD4 TLCD2 EIF4EBP2 SRL MARCHF11 DZIP3 ANGPT4 BNC2 TIPARP UBE2E1 PRSS41 MPL NETO2 IFNA4
GKN2 TRAF4 CALCRL SLFN12L NR2F2 LYPD6B WRN PPIL4 PLAC8L1 PLSCR5 PPP3R2 ZNF692 GPRASP1 VAMP4 PCDH18 AP1S2 GBP5 POFUT1 SENP8 NBAS RNASE12 CLDN7 EDNRA ADRA2B LRRC61
NEK3 NPAS1 ACBD7 PAWR TMEM170A SFRP4 INCA1 TSSK2 SEMA4D SLX4IP TINF2 CACHD1 VWC2 PIGH MRPL3 PDE8A SMIM3 DDR2 EPHB1 RASL12 PKIB NAGLU TMBIM4 PCDHGA2 OTOS
ESRP2 RIPOR3 GPT2 IL7R PPA2 BFSP1 LYPD4 MICB PTRHD1 RNASE11 CDH24 TAC1 EFHC1 UTS2R SETX CTPS1 PHTF1 RAB33B PRDX4 GPC5 TXNDC8 FYTTD1 WBP2NL MASTL CIMAP2
KHDRBS2 PDCD2L TCERG1 GRPEL2 KLHL1 SLC12A5 DDO SEMA3F UBQLN2 CEP192 TMEM154 IL33 GTPBP4 TRIM21 THOC7 NUP35 CCR10 RNASE1 ITGAL ZNF627 MAB21L1 ABCB4 DHX36 ARID1B HSF4
ACTN2 SLC5A12 LY6G6D CD83 VSIG10L CA14 PCID2 ABO FAM89A DNAJC27 PCM1 ZNF551 NCDN PCDHB16 STX18 VWA5B2 ERMARD ZNF558 SPRR3 COL16A1 GXYLT1 PPP1R27 AGO3 TUBAL3 CCT6A
EME1 ADH4 TCFL5 PPP2R3A CYTH4 RND1 NOVA1 CSTF2 C1orf162 RUMY1 CCP110 PPARA MED1 HGF GABRR1 ACTBL2 PTH EPHA8 NDC80 CABCOCO1 OPALIN CLSTN3 KRT81 TAS2R16 FAAP24
HS6ST2 SLC25A29 VAMP7 CYP17A1 DOC2A IBSP HEPACAM2 FAM227B TFCP2L1 DOP1B TMEM39A DNAJB7 JAG1 PLXNA1 OPLAH SLCO4C1 TECR USP40 ALDOC EMC8 HERPUD1 ALPI SLC10A6 MED12L PCCA
PSD4 PIGL PITX2 INPP5E ASGR2 EPHA10 SMG6 NUP214 MBNL1 PHAF1 BATF SMARCD3 NPNT

Low expression (170):
STK4, RCC1L, NSMCE1, COQ8B, UFSP1, SLC25A31, RAB3B, STARD8, SLC9B1, DERA, GP9, SULT1C2, STXBP2, DMBT1, AMACR, PWP1, ABHD2, HSF2, ADI1, TOR1A, CD207, CD28, TRPC6, DNAL1, PTS,
IL16, CRTC2, RNF224, NUF2, ANXA7, FABP6, RETREG1, DNAJA4, LRRC58, RPA3, CAV2, MORN3, RBM4B, WDPCP, ACTN4, RBP4, NTSR1, CHIA, ZNF672, SMAD3, CYP2C18, ADAMTS8, KCNMB4, DIO3, CIMAP1C,
LARP1, LCLAT1, TNFSF8, RPL7L1, EPX, ACY3, IGFBP1, GPR174, MOB1B, TSPAN31, EFL1, PHF21B, CARM1, TMEM9B, BPIFC, SETDB2, TMEM185B, SI, SLC3A2, SLC41A3, ZXDC, ZNF474, CUZD1, UCP2, MCRS1,
ACCS, ANGPT2, PNPLA1, TTLL6, FNDC3B, SPACA1, ACVR1C, PPFIA2, SRPX, CMPK1, GALNT4, NT5DC2, HOMER2, SOCS6, EGLN2, STEAP3, THNSL2, DIPK1C, B3GALNT1, TNFRSF11B, YAP1, GABRA6, CNTF, CHLSN, YBX1,
PRDX6, TMEM171, QRICH1, CCND2, RAB22A, VMA22, NPY2R, SLC23A3, TM6SF1, SLC30A4, LANCL2, YIPF7, C19orf25, NDST1, ACADM, APOF, PRSS23, TPM3, LEO1, RIN2, MRPL57, DNASE2, RNPS1, NUBPL, TSR3,
PAFAH2, UGT2A3, CAMK1G, SLC39A2, CLCA1, TOMM6, TMEM114, RNF167, CHD1, ZNF148, ABHD17C, DCAF10, SYTL4, ADAM21, CSRNP2, NME8, TTLL3, SEC31B, SCML4, DCPH1, LYRM9, ISY1-RAB43, BPIFB1, BCDIN3D, ARF6,
PGBDF, DMRTA1, CABP2, DNAH14, CLDN6, KRCC1, VCL, NEK5, RBP3, METTL22, ACP2, SLC4A11, NUCB2, IL18, NCSTN, CFD, FOXG1, POU2F3, DPYD, NOD2
